Gene set: DA6(WBbt:0004861)
Species: Caenorhabditis elegans
Database: WormEnrichr library Anatomic Associations WormBase 2018
Set type: genes associated with an anatomical structure

Genes (9):
ace-2, cfi-1, cho-1, coq-8, crim-1, dbl-1, unc-129, unc-17, unc-53
